regulation of chromosome segregation (GO:0051983)
Rattus norvegicus, miEAA, GO Annotations indirect mature

microRNAs (1):
- rno-miR-134-5p
